Organism: Schizosaccharomyces pombe
Source: Gene Ontology annotations
Aspect: biological process
Evidence codes: IMP mutant phenotype

Genes annotated directly (2):
- ctr4 (Cu(2+) transporter complex subunit Ctr4): involved in, IMP PMID:10593913; IMP PMID:11274192
- ctr5 (Cu transporter complex subunit Ctr5): involved in, IMP PMID:11274192

GO term: copper ion import across plasma membrane
The directed movement of copper ions from outside of a cell, across the plasma membrane and into the cytosol.
Identifier: GO:0098705
Synonyms: copper cation import into cell; copper ion import into cell
Parent terms: is a plasma membrane copper ion transport; is a inorganic cation import across plasma membrane
